Organism: Homo sapiens
Source: DSigDB
Evidence: kinase inhibitor profiling, RBC panel

Targets (14):
- GSK3A (glycogen synthase kinase 3 alpha): 14.21% of control activity at 0.5uM
- GSK3B (glycogen synthase kinase 3 beta): 11.24% of control activity at 0.5uM
- PKN1 (protein kinase N1): 7.06% of control activity at 0.5uM
- PRKCA (protein kinase C alpha): 2.58% of control activity at 0.5uM
- PRKCB (protein kinase C beta): 3.71% of control activity at 0.5uM; 2.29% of control activity at 0.5uM
- PRKCD (protein kinase C delta): 8.11% of control activity at 0.5uM
- PRKCE (protein kinase C epsilon): 2.73% of control activity at 0.5uM
- PRKCG (protein kinase C gamma): 6.93% of control activity at 0.5uM
- PRKCH (protein kinase C eta): 7.84% of control activity at 0.5uM
- PRKCQ (protein kinase C theta): 12.71% of control activity at 0.5uM
- RPS6KA1 (ribosomal protein S6 kinase A1): 5.9% of control activity at 0.5uM
- RPS6KA2 (ribosomal protein S6 kinase A2): 3.57% of control activity at 0.5uM
- RPS6KA3 (ribosomal protein S6 kinase A3): 1.81% of control activity at 0.5uM
- RPS6KA6 (ribosomal protein S6 kinase A6): 2.94% of control activity at 0.5uM

Compound: Ro-32-0432
